Organism: Sus scrofa
Source: Gene Ontology annotations
Aspect: biological process
Evidence codes: IEA electronic annotation

Genes annotated directly (1):
- AQP1 (aquaporin 1): involved in, IEA

GO term: metanephric proximal straight tubule development
The process whose specific outcome is the progression of the metanephric proximal straight tubule over time, from its formation to the mature structure. The metanephric proximal straight tubule is the part of the metanephric descending limb that extends from the metanephric proximal convoluted tubule to the metanephric descending thin tubule.
Identifier: GO:0072230
Synonyms: metanephric S3 development
Parent terms: is a proximal straight tubule development; is a metanephric nephron tubule development; part of metanephric proximal tubule development
